Disease: Eichsfeld type congenital muscular dystrophy
Species: Homo sapiens
Database: DisGeNET, all sources
UMLS: C0410180
Class: Disease or Syndrome

Score 0.3 or more (2):
- SELENON (selenoprotein N)
- ACTA1 (actin alpha 1, skeletal muscle)

Score below 0.1, mostly text-mined (8):
FHL1, WASHC5, DMD, EMD, FKTN, LMNA, BAG3, CCDC22
